Organism: Homo sapiens
Source: Alliance of Genome Resources disease annotations
Evidence codes: IMP mutant phenotype

Associated genes (1):
- PTN (pleiotrophin): implicated, IMP PMID:1464602

Disease: adrenal carcinoma
An adrenal cancer that is located in the cortex (steroid hormone-producing tissue) of the adrenal gland and that has material basis in abnormally proliferating cells derives from epithelial cells.
Identifier: DOID:3950
Synonyms: carcinoma of the adrenal gland
Parent terms: is a carcinoma; is a adrenal gland cancer
